# positive regulation of small GTPase mediated signal transduction

Organism: Homo sapiens
Source: Gene Ontology annotations
Aspect: biological process
Evidence codes: IEA electronic annotation; IMP mutant phenotype; ISS sequence or structural similarity

Any process that activates or increases the frequency, rate or extent of small GTPase mediated signal transduction.

Genes annotated directly (7):
- ADCYAP1R1 (ADCYAP receptor type I): involved in, IEA
- ITGAV (integrin subunit alpha V): involved in, IMP (part of cell migration) PMID:26934001
- RELN (reelin): involved in, ISS
- SOS1 (SOS Ras/Rac guanine nucleotide exchange factor 1): involved in, IEA
- SRC (SRC proto-oncogene, non-receptor tyrosine kinase): involved in, IMP PMID:18541665; IEA
- TGM2 (transglutaminase 2): involved in, ISS
- WNT5A (Wnt family member 5A): involved in, IEA

Further genes annotated to more specific terms (73):
- ABRA (actin binding Rho activating protein)
- ADGRG1 (adhesion G protein-coupled receptor G1)
- AKAP13 (A-kinase anchoring protein 13)
- ALS2 (alsin Rho guanine nucleotide exchange factor ALS2)
- APOA1 (apolipoprotein A1)
- ARHGEF10 (Rho guanine nucleotide exchange factor 10)
- ARHGEF15 (Rho guanine nucleotide exchange factor 15)
- ARHGEF3 (Rho guanine nucleotide exchange factor 3)
- ARHGEF5 (Rho guanine nucleotide exchange factor 5)
- ARRB1 (arrestin beta 1)
- AUTS2 (activator of transcription and developmental regulator AUTS2)
- CCL19 (C-C motif chemokine ligand 19)
- CCR7 (C-C motif chemokine receptor 7)
- CDKL5 (cyclin dependent kinase like 5)
- COL3A1 (collagen type III alpha 1 chain)
- CRK (CRK proto-oncogene, adaptor protein)
- CRKL (CRK like proto-oncogene, adaptor protein)
- CSNK1A1 (casein kinase 1 alpha 1)
- DAG1 (dystroglycan 1)
- DOK7 (docking protein 7)
- EPO (erythropoietin)
- ERBB2 (erb-b2 receptor tyrosine kinase 2)
- F11R (F11 receptor)
- F2R (coagulation factor II thrombin receptor)
- F2RL1 (F2R like trypsin receptor 1)
- FERMT2 (FERM domain containing kindlin 2)
- FGF10 (fibroblast growth factor 10)
- FNTA (farnesyltransferase, CAAX box, subunit alpha)
- FXR1 (FMR1 autosomal homolog 1)
- GPR4 (G protein-coupled receptor 4)
- GPR55 (G protein-coupled receptor 55)
- GRB2 (growth factor receptor bound protein 2)
- HRAS (HRas proto-oncogene, GTPase)
- IGF1 (insulin like growth factor 1)
- KRAS (KRas proto-oncogene, GTPase)
- LAMA1 (laminin subunit alpha 1)
- LARGE1 (LARGE xylosyl- and glucuronyltransferase 1)
- LPAR1 (lysophosphatidic acid receptor 1)
- LRP4 (LDL receptor related protein 4)
- MAP4K4 (mitogen-activated protein kinase kinase kinase kinase 4)
- MAPRE2 (microtubule associated protein RP/EB family member 2)
- MCF2L (MCF.2 cell line derived transforming sequence like)
- MMD2 (monocyte to macrophage differentiation associated 2)
- MRAS (muscle RAS oncogene homolog)
- MUSK (muscle associated receptor tyrosine kinase)
- NET1 (neuroepithelial cell transforming 1)
- NGF (nerve growth factor)
- NOTCH1 (notch receptor 1)
- NOTCH2 (notch receptor 2)
- NRAS (NRAS proto-oncogene, GTPase)
- NTRK1 (neurotrophic receptor tyrosine kinase 1)
- PICALM (phosphatidylinositol binding clathrin assembly protein)
- PIK3CB (phosphatidylinositol-4,5-bisphosphate 3-kinase catalytic subunit beta)
- PIK3CG (phosphatidylinositol-4,5-bisphosphate 3-kinase catalytic subunit gamma)
- PLXNB1 (plexin B1)
- PPP1CA (protein phosphatase 1 catalytic subunit alpha)
- PPP1CB (protein phosphatase 1 catalytic subunit beta)
- PPP1CC (protein phosphatase 1 catalytic subunit gamma)
- PRAG1 (PEAK1 related, kinase-activating pseudokinase 1)
- RAC1 (Rac family small GTPase 1)
- RASGEF1A (RasGEF domain family member 1A)
- RASGRF1 (Ras protein specific guanine nucleotide releasing factor 1)
- RASGRP1 (RAS guanyl releasing protein 1)
- ROBO1 (roundabout guidance receptor 1)
- RTN4 (reticulon 4)
- RTN4R (reticulon 4 receptor)
- SEMA4D (semaphorin 4D)
- SHOC2 (SHOC2 leucine rich repeat scaffold protein)
- SNTA1 (syntrophin alpha 1)
- SYNPO2L (synaptopodin 2 like)
- TEK (TEK receptor tyrosine kinase)
- TNS3 (tensin 3)
- WHR1 (winged helix repair factor 1)

Identifier: GO:0051057
Synonyms: positive regulation of small GTPase-mediated signal transduction; up regulation of small GTPase mediated signal transduction; up-regulation of small GTPase mediated signal transduction; upregulation of small GTPase mediated signal transduction
Parent terms: is a regulation of small GTPase mediated signal transduction; is a positive regulation of intracellular signal transduction
Regulates: positively regulates small GTPase-mediated signal transduction
Child terms with annotated genes: positive regulation of ARF protein signal transduction (2); positive regulation of Rac protein signal transduction (25); positive regulation of Rho protein signal transduction (30); positive regulation of Ras protein signal transduction (21)
